Organism: Homo sapiens
Source: Enrichr library PFOCR Pathways 2023
Set type: genes read from a pathway figure of a published paper
Resource: https://pfocr.wikipathways.org/

Genes (15):
- CR2 (complement C3d receptor 2)
- C4B (complement C4B (Chido/Rodgers blood group))
- CD59 (CD59 molecule (CD59 blood group))
- TCN1 (transcobalamin 1)
- C3 (complement C3)
- C6 (complement C6)
- CR1 (complement C3b/C4b receptor 1 (Knops blood group))
- C7 (complement C7)
- C9 (complement C9)
- MASP2 (MBL associated serine protease 2)
- MASP1 (MBL associated serine protease 1)
- C4A (complement C4A (Chido/Rodgers blood group))
- CD59B
- C5 (complement C5)
- C2 (complement C2)

Gene set: PMC4446516 F1
Study: PMC4446516
